Protein Localization to Cell Periphery (GO:1990778)
Homo sapiens, Enrichr library GO Biological Process 2026

Set type: genes annotated to a Gene Ontology biological process
Resource: http://www.geneontology.org/

Genes (138):
RAB34, MRAP, KCNIP3, WDR24, PPIL2, TNF, RABEP1, PKP2, DUOXA2, ZDHHC7, SPTBN1, ANK2, CD81, FCHO2, KCNB2, PKP3, TMEM150A, PRKAA1, ZDHHC4, CAV1, PIGW, EFR3A, INPP5K, ZDHHC22, PRPH2,
FLOT2, TTC7B, LRP6, EHD3, ATP1B1, WDR59, CACNB3, P2RY1, STXBP1, DENND4C, DLG1, S100A10, TNFRSF1A, ARF6, HSP90B1, ZDHHC3, TSPAN18, FLOT1, EHD2, FYB1, NKD2, NHERF1, ZDHHC2, DPP6, TSPAN5,
ABCA12, SMURF1, PACS1, TMEM88, EMP2, EHD1, HYCC1, PACSIN1, GPR158, JUP, ZDHHC5, TRARG1, PTCH1, RAMP1, RAB11FIP3, TSPAN33, MAP7, CRB3, SLMAP, MRAP2, RAB11A, TSPAN14, CACNB2, WNK3, FLNA,
BSG, TTC7A, GAK, RAB13, SCN3B, AP4M1, NEGR1, RAMP3, F11R, WDR72, RAP1A, NHERF4, EFR3B, SCP2, RDX, KCNB1, ZFYVE27, KCNIP4, C2CD5, HYCC2, PRKCI, PDZK1, ANK1, RAB29, FGF13,
EPHA2, ATP1B3, MYO5A, CAV3, ROCK2, CDH1, WDR19, PLEKHF1, TMED2, PIP5K1A, GPR179, RAMP2, ROCK1, ACTN2, EPB41L3, SESN2, PALS1, PRKCZ, EHD4, FYB2, TESC, PACS2, RAB8A, ARL3, GAS6,
ZDHHC23, TSPAN15, PRAM1, NHERF2, MYADM, ANK3, ITGB1BP1, RAB10, EZR, DUOXA1, SPTBN4, IKBKB, DPP10
